GO0051020 gtpase binding
Homo sapiens, miEAA, miRWalk GO mature

microRNAs (40):
- hsa-miR-101-3p
- hsa-miR-31-5p
- hsa-miR-7-5p
- hsa-miR-26b-5p
- hsa-miR-17-5p
- hsa-miR-21-5p
- hsa-miR-16-5p
- hsa-miR-93-3p
- hsa-miR-98-5p
- hsa-miR-103a-3p
- hsa-miR-132-3p
- hsa-let-7e-5p
- hsa-miR-484
- hsa-miR-23a-3p
- hsa-miR-1-3p
- hsa-miR-375-3p
- hsa-miR-296-3p
- hsa-miR-361-5p
- hsa-miR-324-5p
- hsa-miR-214-3p
- hsa-miR-18a-3p
- hsa-miR-877-3p
- hsa-miR-186-5p
- hsa-miR-222-3p
- hsa-miR-589-3p
- hsa-miR-331-3p
- hsa-miR-92b-3p
- hsa-miR-744-5p
- hsa-miR-32-5p
- hsa-miR-335-5p
- hsa-miR-92a-3p
- hsa-miR-221-3p
- hsa-miR-26a-5p
- hsa-miR-145-5p
- hsa-miR-30a-5p
- hsa-miR-183-5p
- hsa-let-7b-5p
- hsa-miR-30c-5p
- hsa-miR-106a-5p
- hsa-miR-142-3p
